# GO0043395 heparan sulfate proteoglycan binding

Organism: Mus musculus
Source: miEAA, miRWalk GO mature

microRNAs (3):
- mmu-miR-149-5p
- mmu-miR-324-3p
- mmu-miR-124-3p
